phosphatidylinositol metabolic process
Homo sapiens, Harmonizome dataset GO Biological Process Annotations 2025

The chemical reactions and pathways involving phosphatidylinositol, any glycophospholipid in which a sn-glycerol 3-phosphate residue is esterified to the 1-hydroxyl group of 1D-myo-inositol. (Gene Ontology, GO_0046488)

Link: http://amigo.geneontology.org/amigo/term/GO:0046488
Set type: biological process
Association: gene-biological process associations from curated gene annotations
Measurement: association by literature curation

Genes (70):
INPP5J INPP5D PI4K2B PIK3C2A PLCB2 PLCB4 MTMR4 INPP4B PITPNM2 PIGW PLCL2 PLA2G3 INPP5K PIP5K1A PIP4P1 BMX MTMR11 PLCE1 PLCB1 MBOAT7 PLCD1 OCRL INPP5B MTMR10 MTMR12
SACM1L PLCL1 MTMR14 PIP5K1B INPP5F LPGAT1 VAC14 PLCH2 MTMR7 PGAP3 PIP5K1C IP6K3 FIG4 PLA2G4E TIPE3 TPTE2 INPP4A INPP5E MTMR3 PLCB3 PLCH1 PITPNM3 PI4KA LCLAT1 MTMR1
CHEK2 SYNJ1 MTM1 MTMR2 PI4KB PLA2G4D CDIPT IMPA1 MTMR6 PLCG1 PITPNM1 PLCG2 PIKFYVE INPPL1 PTEN MTMR9 SYNJ2 PI4K2A PIP4P2 AGPAT5
